Set: GOBP_MUSCLE_HYPERTROPHY
Species: Homo sapiens
Database: MSigDB 2026.2.Hs, GO biological process
Description: muscle hypertrophy
Exact source: GO:0014896

Members (97):
MYOC, MIR145, HDAC4, ARRB2, MTPN, SORBS2, MIR34C, PPARA, G6PD, MEIS1, TRPC3, ROCK2, PDE9A, MIR25, ERRFI1, AKAP6, MIR195, LMCD1, TOMM70, MIR1-1, NR4A3, MIR23A, HTR2B, ATP2B4, MIR15B,
TWF1, GLRX3, LEP, YY1, RGS2, TTN, MSTN, CSRP3, APLNR, MIR214, IGF1, CTF1, ACACB, NPPA, ROCK1, MEF2A, GATA5, GSK3A, MIR19A, PPARG, EDN1, TNFRSF1A, MLIP, HAND2, MYMK,
FOXO1, PRKCA, PARP1, LMNA, PAK1, MIR34B, P2RX4, CYBA, CAV3, ADCY10, PAK2, KLF15, ADRA1A, MIR24-1, SMAD4, CAMK2D, NOTCH1, MIR17, GATA4, RYR2, FOXP1, MIR19B1, TNFRSF1B, IL6ST, MRGPRD,
TRIM63, CERS1, MIR208A, MIR20A, INPP5F, JUND, MIR133A1, CTDP1, CAMTA2, BMP10, TCAP, SMAD3, MIR21, MIR199B, IGFBP5, MIR199A1, RGS4, STUB1, AGT, ADRA1B, SLC9A1, PDLIM5
